Angiomyolipoma
Homo sapiens, Enrichr library Jensen DISEASES

Set type: genes associated with a disease
Resource: http://diseases.jensenlab.org/

Genes (18):
- MME (membrane metalloendopeptidase)
- MITF (melanocyte inducing transcription factor)
- TSC1 (TSC complex subunit 1)
- CD34 (CD34 molecule)
- HSA-MIR-106B-3P
- HSA-MIR-1233-3P
- KIT (KIT proto-oncogene, receptor tyrosine kinase)
- PGR (progesterone receptor)
- TFEB (transcription factor EB)
- PRCC (proline rich mitotic checkpoint control factor)
- TYR (tyrosinase)
- RHEB (Ras homolog, mTORC1 binding)
- MTOR (mechanistic target of rapamycin kinase)
- MLANA (melan-A)
- TSC2 (TSC complex subunit 2)
- CTSK (cathepsin K)
- TFE3 (transcription factor binding to IGHM enhancer 3)
- CD68 (CD68 molecule)
